protein serine/threonine kinase inhibitor activity
Drosophila melanogaster, Gene Ontology annotations

Binds to and stops, prevents or reduces the activity of a protein serine/threonine kinase.

Identifier: GO:0030291
Parent terms: is a protein kinase inhibitor activity
Child terms with annotated genes: cyclin-dependent protein serine/threonine kinase inhibitor activity (3); cAMP-dependent protein kinase inhibitor activity (3)
Aspect: molecular function
Evidence codes: IMP mutant phenotype

Genes annotated directly (1):
- trbl (tribbles): enables, IMP (has input Akt; part of negative regulation of insulin receptor signaling pathway; occurs in cell cortex) PMID:40292740

Further genes annotated to more specific terms (6):
dap, Hexim, Pka-R1, Pka-R2, sws, Wee1
